Organism: Schizosaccharomyces pombe
Source: Gene Ontology annotations
Aspect: molecular function
Evidence codes: IBA biological aspect of ancestor; IDA direct assay

Genes annotated directly (1):
- tdp1: enables, IDA PMID:22084197; IDA (part of DNA topological change) PMID:22084197; IBA

GO term: 3'-tyrosyl-DNA phosphodiesterase activity
Catalysis of the hydrolysis of 3'-phosphotyrosyl groups formed as covalent intermediates (in DNA backbone breakage) between DNA topoisomerase I and DNA.
Identifier: GO:0017005
Parent terms: is a tyrosyl-DNA phosphodiesterase activity
